Organism: Homo sapiens
Source: KEA3, Cheng.KSIN library
Content: kinase-substrate interactions compiled by Cheng and colleagues

Substrates (26):
BRCA1, FHOD1, GNA12, GTF2I, HRH1, HSPB1, LASP1, LIPE, MAPK7, MDFI, PAK1, PDE5A, PPP1R14A, PTS, RAP1B, RAP1GAP2, RGS2, RHOA, RPS6KA2, SLC6A4, SRF, TBXA2R, TRPC3, TRPC6, TTN,
VASP

Kinase: PRKG1 (protein kinase cGMP-dependent 1)
